Organism: Arabidopsis thaliana
Source: Gene Ontology annotations
Aspect: biological process
Evidence codes: IBA biological aspect of ancestor; IEA electronic annotation

Genes annotated directly (1):
- KDTA (KDO transferase A): involved in, IBA

Genes annotated directly: involved in, IEA; IBA (5):
LpxB LpxC1 LpxC2 LpxC4 LpxC5

Genes annotated directly: involved in, IEA (4):
LpxD2, LpxD1, LpxK, LpxC3

GO term: lipid A biosynthetic process
The chemical reactions and pathways resulting in the formation of lipid A, the glycolipid group of bacterial lipopolysaccharides, consisting of four to six fatty acyl chains linked to two glucosamine residues. Further modifications of the backbone are common.
Identifier: GO:0009245
Synonyms: lipid A anabolism; lipid A biosynthesis; lipid A formation; lipid A synthesis
Parent terms: is a phospholipid biosynthetic process; is a glycolipid biosynthetic process; is a lipid A metabolic process; is a lipooligosaccharide biosynthetic process
